Structure: R4AL
Species: Caenorhabditis elegans
Database: WormBase anatomy annotations
Description: Post-embryonic cell of pedigree V6L.pppapaaa, male sensory rays, neuron, striated rootlet.
Identifier: WBbt:0004030
Synonyms: V6L.pppapaaa
Parent terms: is a post-embryonic cell; is a R4A; part of ray 4 left

Genes expressed here (35):
- arl-13 (ADP-ribosylation factor-like protein 13B): WBPaper00024444
- arl-6 (ADP-ribosylation factor-like protein 6): WBPaper00024444
- bas-1 (Aromatic-L-amino-acid decarboxylase): uncertain, WBPaper00024422
- bbs-5 (BBSome complex member bbs-5): WBPaper00013451
- ceh-13 (Homeobox protein ceh-13): WBPaper00005911
- che-13 (Intraflagellar transport protein che-13): WBPaper00005786
- che-2 (WD_REPEATS_REGION domain-containing protein): WBPaper00003761
- chn-1 (E3 ubiquitin-protein ligase CHIP): uncertain, WBPaper00006537
- cho-1 (High-affinity choline transporter 1): WBPaper00049020
- crim-1 (Cysteine-rich motor neuron 1 protein;Cysteine-rich motor neuron 1 protein-like): WBPaper00031016
- dmd-3 (Doublesex- and mab-3-related transcription factor dmd-3): WBPaper00031953
- eat-20 (Abnormal pharyngeal pumping eat-20): WBPaper00003907
- eff-1 (Protein kinase domain-containing protein): uncertain, WBPaper00005122
- egl-2 (Potassium voltage-gated channel protein eag): uncertain, WBPaper00003771
- flp-11 (SPLDEEDFAPESPLQ-amide): uncertain, WBPaper00006506; WBPaper00024197
- flp-12 (FMRF-Like Peptide): uncertain, WBPaper00024197
- hsp-43 (SHSP domain-containing protein): uncertain, WBPaper00004387
- ida-1 (Receptor-type tyrosine-protein phosphatase-like ida-1): WBPaper00004433
- ins-2 (putative insulin-like peptide beta-type 2): WBPaper00004623
- ldb-1 (LIM domain-binding protein 1;LIM interaction domain-containing protein): WBPaper00004360
- lov-1 (Location of vulva defective 1): WBPaper00003680
- mab-20 (Semaphorin-2A): WBPaper00003939
- mab-21 (Protein male abnormal 21): WBPaper00004801
- mab-23 (DM domain-containing protein mab-23): WBPaper00005463
- mab-3 (Protein male abnormal 3): WBPaper00004324
- mec-6 (Mechanosensory abnormality protein 6): WBPaper00005591
- nhr-22 (Nuclear hormone receptor family member nhr-22): uncertain, WBPaper00006194
- osm-5 (Intraflagellar transport protein 88 homolog): WBPaper00004603
- pkd-2 (Polycystin-2): WBPaper00003680; WBPaper00004854; WBPaper00031505
- rcan-1 (Calcipressin-like protein): uncertain, WBPaper00005829
- sop-3 (Mediator complex subunit 1;Mediator of RNA polymerase II transcription subunit 1.1): WBPaper00004616
- unc-103 (Cyclic nucleotide-binding domain-containing protein;Potassium voltage-gated channel unc-103): uncertain, WBPaper00027020
- unc-130 (Forkhead box protein unc-130): WBPaper00004380
- unc-17 (Vesicular acetylcholine transporter unc-17): WBPaper00049020
- unc-18 (Acetylcholine regulator unc-18): uncertain, WBPaper00028400

Genes expressed here: WBPaper00024175 (4):
bbs-1, bbs-2, bbs-8, osm-12

Genes expressed here: uncertain, WBPaper00013489 (13):
- cwp-2 (uncharacterized protein)
- srw-140 (G-protein coupled receptors family 1 profile domain-containing protein)
- hlh-10 (Helix-loop-helix protein 10)
- cwp-1 (uncharacterized protein)
- tbb-4 (Tubulin beta-4 chain)
- AH6.3 (uncharacterized protein)
- cwp-3 (Coexpressed With Polycystins)
- ceh-48 (One cut domain family member)
- egl-46 (Transcription factor egl-46)
- aptf-4 (Transcription factor aptf-4)
- ces-2 (Transcription factor ces-2)
- twk-9 (Potassium channel domain-containing protein;TWiK family of potassium channels protein 9)
- cwp-4 (Coexpressed With Polycystins)
